regulation of mitotic metaphase/anaphase transition
Mus musculus, Gene Ontology annotations

Any process that modulates the frequency, rate or extent of the cell cycle process in which a cell progresses from metaphase to anaphase during mitosis, triggered by the activation of the anaphase promoting complex by Cdc20/Sleepy homolog which results in the degradation of Securin.

Identifier: GO:0030071
Parent terms: is a regulation of mitotic cell cycle phase transition; is a regulation of metaphase/anaphase transition of cell cycle
Regulates: regulates metaphase/anaphase transition of mitotic cell cycle
Child terms with annotated genes: negative regulation of mitotic metaphase/anaphase transition (36); positive regulation of mitotic metaphase/anaphase transition (18); regulation of mitotic cell cycle spindle assembly checkpoint (23)
Aspect: biological process
Evidence codes: IBA biological aspect of ancestor; IEA electronic annotation; ISO sequence orthology; ISS sequence or structural similarity; NAS non-traceable author statement

Genes annotated directly (29):
- Bcl7a (B cell CLL/lymphoma 7A): involved in, NAS PMID:25066234
- Anapc4 (anaphase promoting complex subunit 4): involved in, IEA
- Dpf3 (double PHD fingers 3): involved in, NAS PMID:23698369
- Actl6a (actin-like 6A): involved in, NAS PMID:23698369; NAS PMID:25066234
- Brd7 (bromodomain containing 7): involved in, NAS PMID:25066234
- Riok2 (RIO kinase 2): involved in, ISS; IEA; ISO
- Actb (actin, beta): involved in, NAS PMID:23698369; NAS PMID:25066234
- Bcl7c (B cell CLL/lymphoma 7C): involved in, NAS PMID:25066234
- Smarcb1 (SWI/SNF related BAF chromatin remodeling complex subunit B1): involved in, NAS PMID:23698369; NAS PMID:25066234
- Smarcc2 (SWI/SNF related BAF chromatin remodeling complex subunit C2): involved in, NAS PMID:23698369; NAS PMID:25066234
- Smarcd3 (SWI/SNF related BAF chromatin remodeling complex subunit D3): involved in, NAS PMID:23698369
- Ube2c (ubiquitin-conjugating enzyme E2C): involved in, IBA
- Dpf2 (double PHD fingers 2): involved in, NAS PMID:25066234
- Arid2 (AT-rich interaction domain 2): involved in, NAS PMID:25066234
- Arid1a (AT-rich interaction domain 1A): involved in, NAS PMID:23698369; NAS PMID:25066234
- Cdc23 (CDC23 cell division cycle 23): involved in, ISO
- Smarce1 (SWI/SNF related BAF chromatin remodeling complex subunit E1): involved in, NAS PMID:23698369; NAS PMID:25066234
- Phf10 (PHD finger protein 10): involved in, NAS PMID:23698369; NAS PMID:25066234
- Smarcc1 (SWI/SNF related BAF chromatin remodeling complex subunit C1): involved in, NAS PMID:23698369; NAS PMID:25066234
- Pbrm1 (polybromo 1): involved in, NAS PMID:25066234
- Dpf1 (double PHD fingers 1): involved in, NAS PMID:23698369
- Smarcd2 (SWI/SNF related BAF chromatin remodeling complex subunit D2): involved in, NAS PMID:23698369; NAS PMID:25066234
- Nek6 (NIMA (never in mitosis gene a)-related expressed kinase 6): involved in, ISS; IEA; ISO
- Bcl7b (B cell CLL/lymphoma 7B): involved in, NAS PMID:25066234
- Ube2u (ubiquitin-conjugating enzyme E2U (putative)): involved in, IBA
- Smarcd1 (SWI/SNF related BAF chromatin remodeling complex subunit D1): involved in, NAS PMID:23698369; NAS PMID:25066234
- Actl6b (actin-like 6B): involved in, NAS PMID:23698369; NAS PMID:25066234
- Smarca4 (SWI/SNF related, matrix associated, actin dependent regulator of chromatin, subfamily a, member 4): involved in, NAS PMID:23698369; NAS PMID:25066234
- Smarca2 (SWI/SNF related BAF chromatin remodeling complex subunit ATPase 2): involved in, NAS PMID:23698369

Genes annotated directly: involved in, IEA; ISO (4):
Cdc6, Cenpe, Hecw2, Plk1

Complexes and other annotated entities (31):
- Brain-specific SWI/SNF ATP-dependent chromatin remodeling complex, ARID1A-SMARCA2 variant: involved in, NAS PMID:23698369
- Brain-specific SWI/SNF ATP-dependent chromatin remodeling complex, ARID1A-SMARCA4 variant: involved in, NAS PMID:23698369
- Brain-specific SWI/SNF ATP-dependent chromatin remodeling complex, ARID1B-SMARCA2 variant: involved in, NAS PMID:23698369
- Brain-specific SWI/SNF ATP-dependent chromatin remodeling complex, ARID1B-SMARCA4 variant: involved in, NAS PMID:23698369
- Embryonic stem cell-specific SWI/SNF ATP-dependent chromatin remodeling complex: involved in, NAS PMID:25066234
- Muscle cell-specific SWI/SNF ATP-dependent chromatin remodeling complex, ACTL6A-ARID1A-SMARCA2 variant: involved in, NAS PMID:23698369
- Muscle cell-specific SWI/SNF ATP-dependent chromatin remodeling complex, ACTL6A-ARID1A-SMARCA4 variant: involved in, NAS PMID:23698369
- Muscle cell-specific SWI/SNF ATP-dependent chromatin remodeling complex, ACTL6A-ARID1B-SMARCA2 variant: involved in, NAS PMID:23698369
- Muscle cell-specific SWI/SNF ATP-dependent chromatin remodeling complex, ACTL6A-ARID1B-SMARCA4 variant: involved in, NAS PMID:23698369
- Muscle cell-specific SWI/SNF ATP-dependent chromatin remodeling complex, ACTL6B-ARID1A-SMARCA2 variant: involved in, NAS PMID:23698369
- Muscle cell-specific SWI/SNF ATP-dependent chromatin remodeling complex, ACTL6B-ARID1A-SMARCA4 variant: involved in, NAS PMID:23698369
- Muscle cell-specific SWI/SNF ATP-dependent chromatin remodeling complex, ACTL6B-ARID1B-SMARCA2 variant: involved in, NAS PMID:23698369
- Muscle cell-specific SWI/SNF ATP-dependent chromatin remodeling complex, ACTL6B-ARID1B-SMARCA4 variant: involved in, NAS PMID:23698369
- Neural progenitor-specific SWI/SNF ATP-dependent chromatin remodeling complex, ARID1A-SMARCA2 variant: involved in, NAS PMID:23698369
- Neural progenitor-specific SWI/SNF ATP-dependent chromatin remodeling complex, ARID1A-SMARCA4 variant: involved in, NAS PMID:23698369
- Neural progenitor-specific SWI/SNF ATP-dependent chromatin remodeling complex, ARID1B-SMARCA2 variant: involved in, NAS PMID:23698369
- Neural progenitor-specific SWI/SNF ATP-dependent chromatin remodeling complex, ARID1B-SMARCA4 variant: involved in, NAS PMID:23698369
- Neuron-specific SWI/SNF ATP-dependent chromatin remodeling complex, ARID1A-SMARCA2 variant: involved in, NAS PMID:23698369
- Neuron-specific SWI/SNF ATP-dependent chromatin remodeling complex, ARID1A-SMARCA4 variant: involved in, NAS PMID:23698369
- Neuron-specific SWI/SNF ATP-dependent chromatin remodeling complex, ARID1B-SMARCA2 variant: involved in, NAS PMID:23698369
- Neuron-specific SWI/SNF ATP-dependent chromatin remodeling complex, ARID1B-SMARCA4 variant: involved in, NAS PMID:23698369
- Polybromo-associated SWI/SNF ATP-dependent chromatin remodeling complex, ACTL6A variant: involved in, NAS PMID:25066234
- Polybromo-associated SWI/SNF ATP-dependent chromatin remodeling complex, ACTL6B variant: involved in, NAS PMID:25066234
- SWI/SNF ATP-dependent chromatin remodeling complex, ACTL6A-ARID1A-SMARCA2 variant: involved in, NAS PMID:23698369
- SWI/SNF ATP-dependent chromatin remodeling complex, ACTL6A-ARID1A-SMARCA4 variant: involved in, NAS PMID:23698369
- SWI/SNF ATP-dependent chromatin remodeling complex, ACTL6A-ARID1B-SMARCA2 variant: involved in, NAS PMID:23698369
- SWI/SNF ATP-dependent chromatin remodeling complex, ACTL6A-ARID1B-SMARCA4 variant: involved in, NAS PMID:23698369
- SWI/SNF ATP-dependent chromatin remodeling complex, ACTL6B-ARID1A-SMARCA2 variant: involved in, NAS PMID:23698369
- SWI/SNF ATP-dependent chromatin remodeling complex, ACTL6B-ARID1A-SMARCA4 variant: involved in, NAS PMID:23698369
- SWI/SNF ATP-dependent chromatin remodeling complex, ACTL6B-ARID1B-SMARCA2 variant: involved in, NAS PMID:23698369
- SWI/SNF ATP-dependent chromatin remodeling complex, ACTL6B-ARID1B-SMARCA4 variant: involved in, NAS PMID:23698369

Further genes annotated to more specific terms (57):
- Zw10 (zw10 kinetochore protein)
- Spc25 (SPC25, NDC80 kinetochore complex component, homolog (S. cerevisiae))
- Arhgap33os (Rho GTPase activating protein 33, opposite strand)
- Cep192 (centrosomal protein 192)
- Bub1 (BUB1, mitotic checkpoint serine/threonine kinase)
- Mad1l1 (MAD1 mitotic arrest deficient 1-like 1)
- Ska3 (spindle and kinetochore associated complex subunit 3)
- Klhl22 (kelch-like 22)
- Ndc80 (NDC80 kinetochore complex component)
- Mad2l1bp (MAD2L1 binding protein)
- Zwilch (zwilch kinetochore protein)
- Knl1 (kinetochore scaffold 1)
- Atm (ataxia telangiectasia mutated)
- Anapc7 (anaphase promoting complex subunit 7)
- Prpf4b (pre-mRNA processing factor 4B)
- Tpr (translocated promoter region, nuclear basket protein)
- Tex14 (testis expressed gene 14 intercellular bridge forming factor)
- Rb1 (RB transcriptional corepressor 1)
- Dync1li1 (dynein cytoplasmic 1 light intermediate chain 1)
- Cdk5rap2 (CDK5 regulatory subunit associated protein 2)
- Anapc11 (anaphase promoting complex subunit 11)
- Dusp1 (dual specificity phosphatase 1)
- Ska1 (spindle and kinetochore associated complex subunit 1)
- Ttk (Ttk protein kinase)
- Bub3 (BUB3 mitotic checkpoint protein)
- Nsmce2 (NSE2/MMS21 homolog, SMC5-SMC6 complex SUMO ligase)
- Lcmt1 (leucine carboxyl methyltransferase 1)
- Rad21 (RAD21 cohesin complex component)
- Psmg2 (proteasome (prosome, macropain) assembly chaperone 2)
- Mad2l1 (MAD2 mitotic arrest deficient-like 1)
- Apc (APC, WNT signaling pathway regulator)
- Bub1b (BUB1B, mitotic checkpoint serine/threonine kinase)
- Cdca8 (cell division cycle associated 8)
- Trip13 (thyroid hormone receptor interactor 13)
- Xrcc3 (X-ray repair complementing 3)
- Aurkb (aurora kinase B)
- Anapc15 (anaphase promoting complex C subunit 15)
- Kntc1 (kinetochore associated 1)
- Zfp207 (zinc finger protein 207)
- Fbxo5 (F-box protein 5)
- Cdc20 (cell division cycle 20)
- Zwint (ZW10 interactor)
- Birc5 (baculoviral IAP repeat-containing 5)
- Ik (IK cytokine)
- Khdc3 (KH domain containing 3, subcortical maternal complex member)
- Ccnb1 (cyclin B1)
- Incenp (inner centromere protein)
- Gen1 (GEN1, Holliday junction 5' flap endonuclease)
- Anapc5 (anaphase-promoting complex subunit 5)
- Haspin (histone H3 associated protein kinase)
- Spdl1 (spindle apparatus coiled-coil protein 1)
- Cul3 (cullin 3)
- Usp44 (ubiquitin specific peptidase 44)
- Prap1 (proline-rich acidic protein 1)
- Cdc16 (CDC16 cell division cycle 16)
- Spc24 (SPC24, NDC80 kinetochore complex component, homolog (S. cerevisiae))
- Nuf2 (NUF2, NDC80 kinetochore complex component)
